sperm annulus
Xenopus laevis, Gene Ontology annotations

The ring-like, filamentous structure located at the distal end of the midpiece of the sperm flagellum; the annulus is thought to form a diffusion barrier between the midpiece and the principal piece and serve as a stabilizing structure for tail rigidity.

Identifier: GO:0097227
Parent terms: is a cellular anatomical structure; part of sperm flagellum
Aspect: cellular component
Evidence codes: ISS sequence or structural similarity

Genes annotated directly (2):
- cibar1.L (CBY1 interacting BAR domain containing 1 L homeolog): located in, ISS
- cibar1.S (CBY1 interacting BAR domain containing 1 S homeolog): located in, ISS
